Organism: Homo sapiens
Source: DisGeNET, all sources
Class: Disease or Syndrome

Score below 0.1, mostly text-mined (6):
- ALB (albumin)
- HLA-DRA (major histocompatibility complex, class II, DR alpha)
- IL4 (interleukin 4)
- IL10 (interleukin 10)
- IL18 (interleukin 18)
- NHS (NHS actin remodeling regulator)

Disease: Allergy to penicillin
UMLS: C0030824
